Organism: Homo sapiens
Source: Gene Ontology annotations
Aspect: biological process
Evidence codes: IBA biological aspect of ancestor; IC inferred by curator; IDA direct assay; IEA electronic annotation; IGI genetic interaction; IMP mutant phenotype; ISS sequence or structural similarity; TAS traceable author statement

Genes annotated directly (62):
- PRKCE (protein kinase C epsilon): involved in, IDA (has input IQGAP1) PMID:15695813
- FAM107A (family with sequence similarity 107 member A): involved in, IMP PMID:20543869; IBA
- EFNA5 (ephrin A5): involved in, IDA PMID:11870224; IBA; IEA
- MTOR (mechanistic target of rapamycin kinase): involved in, IMP PMID:15467718
- DAPK3 (death associated protein kinase 3): involved in, TAS; IDA PMID:23454120
- ARHGEF15 (Rho guanine nucleotide exchange factor 15): involved in, IMP PMID:36929019; IBA
- PDGFA (platelet derived growth factor subunit A): involved in, TAS PMID:10508235
- IQGAP1 (IQ motif containing GTPase activating protein 1): involved in, IMP PMID:15695813; IEA
- TRPM2 (transient receptor potential cation channel subfamily M member 2): involved in, IMP PMID:27068538
- DVL3 (dishevelled segment polarity protein 3): involved in, TAS PMID:19137009
- ABL2 (ABL proto-oncogene 2, non-receptor tyrosine kinase): involved in, TAS PMID:20841568; IEA
- PRKCD (protein kinase C delta): involved in, IMP PMID:22554282
- FZD10 (frizzled class receptor 10): acts upstream of, IMP PMID:19137009
- GPM6B (glycoprotein M6B): involved in, IMP PMID:21638316
- HCK (HCK proto-oncogene, Src family tyrosine kinase): involved in, IMP PMID:11904303
- EPHA3 (EPH receptor A3): involved in, IDA PMID:11870224
- RALA (RAS like proto-oncogene A): involved in, IDA PMID:10051605
- FSCN1 (fascin actin-bundling protein 1): involved in, IDA PMID:20137952
- CELSR1 (cadherin EGF LAG seven-pass G-type receptor 1): acts upstream of or within, ISS
- BST1 (bone marrow stromal cell antigen 1): involved in, IDA (occurs in neutrophil) PMID:15328157
- F11R (F11 receptor): involved in, IDA (occurs in platelet) PMID:15344881
- TAOK1 (TAO kinase 1): involved in, ISS PMID:18216281
- DVL2 (dishevelled segment polarity protein 2): involved in, TAS PMID:19137009
- BAIAP2 (BAR/IMD domain containing adaptor protein 2): involved in, IMP PMID:19366662; IEA
- CCDC88A (coiled-coil and HOOK domain protein 88A): involved in, IMP PMID:16139227
- RHOQ (ras homolog family member Q): involved in, IC PMID:10445846
- SH3BP1 (SH3 domain binding protein 1): involved in, IMP PMID:24841563; IBA
- CORO2B (coronin 2B): acts upstream of or within, IDA PMID:29162887
- ROCK2 (Rho associated coiled-coil containing protein kinase 2): involved in, TAS PMID:12778124; IEA; IBA
- DAAM2 (dishevelled associated activator of morphogenesis 2): involved in, IMP (part of positive regulation of cell migration) PMID:24223803
- MLST8 (MTOR associated protein MLST8): involved in, IMP PMID:15467718; IBA
- ARHGAP18 (Rho GTPase activating protein 18): involved in, IMP PMID:21865595
- HRAS (HRas proto-oncogene, GTPase): involved in, IDA PMID:23027131
- SMIM22 (small integral membrane protein 22): involved in, IMP PMID:29765154
- CAPN10 (calpain 10): involved in, IEA; ISS (causally upstream of vesicle-mediated transport to the plasma membrane) PMID:12974673
- BAIAP2L1 (BAR/IMD domain containing adaptor protein 2 like 1): involved in, IMP PMID:19366662
- PEAK3 (PEAK family member 3): involved in, IMP PMID:31311869
- HRG (histidine rich glycoprotein): involved in, IDA PMID:16489009
- TAOK2 (TAO kinase 2): involved in, TAS PMID:22683681; IEA; ISS (occurs in cerebral cortex neuron; occurs in growth cone) PMID:22683681
- CDK10 (cyclin dependent kinase 10): involved in, IMP PMID:27104747
- CLASP2 (cytoplasmic linker associated protein 2): involved in, IDA (occurs in axonal growth cone) PMID:24520051
- CORO1A (coronin 1A): involved in, IMP (occurs in immunological synapse; part of natural killer cell) PMID:24760828
- ESAM (endothelial cell adhesion molecule): involved in, IDA PMID:20298433
- OR2A4 (olfactory receptor family 2 subfamily A member 4): involved in, IMP PMID:22888021
- TWF2 (twinfilin actin binding protein 2): involved in, IMP PMID:17910947
- RICTOR (RPTOR independent companion of MTOR complex 2): involved in, IMP PMID:15467718
- RHOA (ras homolog family member A): involved in, IDA (occurs in ameloblast) PMID:25911094; IBA; IEA
- PDGFRA (platelet derived growth factor receptor alpha): involved in, TAS PMID:10734113
- ARHGEF19 (Rho guanine nucleotide exchange factor 19): acts upstream of or within, IGI with GRHL3 PMID:20643356 | involved in, IBA
- CRK (CRK proto-oncogene, adaptor protein): involved in, IDA PMID:11870224
- CDC42 (cell division cycle 42): involved in, IMP (part of neuropilin signaling pathway; part of integrin-mediated signaling pathway) PMID:26051942
- ODAM (odontogenic, ameloblast associated): involved in, IDA (occurs in ameloblast) PMID:25911094
- DMTN (dematin actin binding protein): involved in, IDA PMID:22927433
- RAPGEF3 (Rap guanine nucleotide exchange factor 3): involved in, IMP PMID:21840392
- GRHL3 (grainyhead like transcription factor 3): acts upstream of or within, IGI with ARHGEF19 PMID:20643356
- ARHGEF5 (Rho guanine nucleotide exchange factor 5): involved in, IMP PMID:14662653; IBA
- MIR335 (microRNA 335): involved in, IDA (part of negative regulation of cell migration) PMID:24223803
- HIP1R (huntingtin interacting protein 1 related): involved in, IMP (occurs in cell cortex) PMID:14742709; IEA
- IQGAP2 (IQ motif containing GTPase activating protein 2): involved in, IDA (part of platelet) PMID:12515716; IEA
- ROCK1 (Rho associated coiled-coil containing protein kinase 1): involved in, TAS PMID:12778124; IDA (occurs in ameloblast) PMID:25911094; ISS; IBA; 1 more
- PAK1 (p21 (RAC1) activated kinase 1): involved in, IBA; IEA
- ABL1 (ABL proto-oncogene 1, non-receptor tyrosine kinase): involved in, TAS PMID:20841568; IMP (has input CLASP2; occurs in axonal growth cone) PMID:24520051; IMP PMID:24863063; IEA

Genes annotated directly: involved in, IBA (28):
- RAC3 (Rac family small GTPase 3)
- RHOC (ras homolog family member C)
- LOC107987545 (olfactory receptor 2A7)
- ARHGEF26 (Rho guanine nucleotide exchange factor 26)
- FNBP1 (formin binding protein 1)
- RHOG (ras homolog family member G)
- PAK3 (p21 (RAC1) activated kinase 3)
- ARAP3 (ArfGAP with RhoGAP domain, ankyrin repeat and PH domain 3)
- ARAP2 (ArfGAP with RhoGAP domain, ankyrin repeat and PH domain 2)
- RAC2 (Rac family small GTPase 2)
- NGEF (neuronal guanine nucleotide exchange factor)
- RND2 (Rho family GTPase 2)
- RHOBTB2 (Rho related BTB domain containing 2)
- ARHGEF16 (Rho guanine nucleotide exchange factor 16)
- TRIP10 (thyroid hormone receptor interactor 10)
- RAC1 (Rac family small GTPase 1)
- RHOBTB1 (Rho related BTB domain containing 1)
- BARGIN
- ARHGAP44 (Rho GTPase activating protein 44)
- RND3 (Rho family GTPase 3)
- RHOF (ras homolog family member F, filopodia associated)
- NAA20 (N-alpha-acetyltransferase 20, NatB catalytic subunit)
- CIT (citron rho-interacting serine/threonine kinase)
- ARHGAP17 (Rho GTPase activating protein 17)
- FNBP1L (formin binding protein 1 like)
- RND1 (Rho family GTPase 1)
- ARAP1 (ArfGAP with RhoGAP domain, ankyrin repeat and PH domain 1)
- SIGLEC15 (sialic acid binding Ig like lectin 15)

Genes annotated directly: involved in, IEA (6):
TGFB2 RHOD STAU2 CDK5R1 DIXDC1 ITGB3

Genes annotated directly: involved in, ISS (5):
- LRP1 (LDL receptor related protein 1)
- NEDD9 (neural precursor cell expressed, developmentally down-regulated 9)
- BST2 (bone marrow stromal cell antigen 2)
- SLC4A2 (solute carrier family 4 member 2)
- BCAS3 (BCAS3 microtubule associated cell migration factor)

Genes annotated directly: involved in, ISS; IEA (5):
- PDGFRB (platelet derived growth factor receptor beta)
- CSF1R (colony stimulating factor 1 receptor)
- TESK1 (testis associated actin remodelling kinase 1)
- ARHGAP35 (Rho GTPase activating protein 35)
- PTK2B (protein tyrosine kinase 2 beta)

Shown not to apply (1):
- EZR (ezrin): involved in, IMP PMID:20551903

Further genes annotated to more specific terms (228):
ABI2 ABITRAM ACTG1 ACTN2 ADD1 ADD2 ADD3 AKAP13 ALMS1 ALOX15 AMOT AP1AR APOA1 ARF1 ARF6 ARFGEF1 ARFIP1 ARFIP2 ARHGAP28 ARHGAP40 ARHGAP6 ARHGEF10 ARHGEF10L ARHGEF18 ARPC5
ARPC5L ARPIN ASAP3 ASB2 AVIL BAG4 BAIAP2L2 BIN1 BMP10 BRK1 C15orf62 C9orf72 CAPG CAPZA1 CAPZA2 CAPZA3 CAPZB CARMIL1 CARMIL2 CARMIL3 CAV3 CCL11 CCL21 CCL24 CCL26
CCN2 CCR7 CD47 CDC42EP1 CDC42EP2 CDC42EP3 CDC42EP4 CDC42EP5 CFL1 CFL2 CGNL1 CLASP1 CORO1B COTL1 CRACD CSF3 CTNNA2 CTTN CX3CL1 CXCL12 CYFIP1 CYFIP2 CYRIA CYRIB DLC1
DNAI3 ECT2 EDN1 EPHA1 EPS8 EVL F2RL1 FCHSD1 FCHSD2 FER FERMT2 FHOD1 FHOD3 FLII FLNA GBA2 GMFB GMFG GPR65 GSN HAX1 HCLS1 INPP5K INPPL1 ITGB1BP1
KANK1 KANK2 KANK3 KANK4 LATS1 LIMA1 LIMCH1 LIMK1 LMOD1 LMOD2 LMOD3 LPAR1 MIR1-1 MIR138-1 MIR149 MIR20A MIR21 MIR214 MTPN MTSS1 MYADM MYLK3 MYO3A MYO3B MYOC
NAA80 NCK1 NCK2 NCKAP1 NCKAP1L NEB NF2 NRP1 OAZ3 PAK2 PDXP PFN1 PFN2 PFN3 PHLDB2 PICK1 PIK3CA PIK3R1 PLEK PLEKHG2 PLEKHH2 PPFIA1 PPM1E PPM1F PREX1
PRKD1 PRKN PROX1 PTGER4 PXN PYCARD RAB40B RASA1 RDX RGCC RGS4 RHPN1 RHPN2 RHPN2P1 RNH1 S100A10 S1PR1 SCIN SDC4 SEMA5A SERPINF2 SFRP1 SH3PXD2B SHANK1 SHANK3
SLC9A1 SLIT2 SMAD3 SMAD4 SNX9 SORBS3 SSH1 SSH2 SSH3 SVIL SWAP70 SYNPO SYNPO2 SYNPO2L TAC1 TACR1 TACSTD2 TENM1 TGFB3 TGFBR1 TJP1 TMEFF2 TMOD1 TMOD2 TMOD3
TMOD4 TMSB4X TMSB4Y TPM1 TRIOBP TSC1 TWF1 VASP VIL1 VILL WAS WASF1 WASF2 WASF3 WASH2P WASH3P WASH4P WASH6P WASHC1 WASHC2A WASHC2C WASHC3 WASHC4 WASHC5 WDR1
WHAMM WNT4 XIRP2

GO term: regulation of actin cytoskeleton organization
Any process that modulates the frequency, rate or extent of the formation, arrangement of constituent parts, or disassembly of cytoskeletal structures comprising actin filaments and their associated proteins.
Identifier: GO:0032956
Synonyms: regulation of actin cytoskeleton organisation
Parent terms: is a regulation of actin filament-based process; is a regulation of cytoskeleton organization
Regulates: regulates actin cytoskeleton organization
Child terms with annotated genes: regulation of actin filament length (128); regulation of myosin II filament organization (1); regulation of actomyosin structure organization (99); regulation of actin filament organization (245)
